CHD7 (Homo sapiens): relations recorded in curated interaction databases

CHD7 interacts with ANKRD36B (BioGRID) [PMID 33961781]; APEX1 (BioGRID) [PMID 34079125]; AR (IntAct/BioGRID) [PMID 28611094, 33640491]; ARID1A (BioGRID) [PMID 21532573]; ARID2 (IntAct/DIP/BioGRID) [PMID 20130577]; ASF1A (BioGRID) [PMID 34079125]; ASH2L (BioGRID) [PMID 24705355]; BCAR1 (BioGRID) [PMID 33001583]; BRD7 (IntAct/DIP/BioGRID) [PMID 20130577]; BTF3 (BioGRID) [PMID 33644029]; CBX3 (BioGRID) [PMID 34079125]; CBX4 (IntAct) [PMID 21282530]; CENPA (BioGRID) [PMID 34079125]; CHD8 (IntAct/BioGRID) [PMID 20453063, 24705355]; CIC (BioGRID) [PMID 29844126]; COIL (BioGRID) [PMID 34079125]; CTCF (BioGRID) [PMID 17603073]; ELK3 (IntAct/BioGRID) [PMID 35140242]; EN1 (IntAct/BioGRID) [PMID 35140242]; ERG (IntAct/BioGRID) [PMID 35140242]; ESR1 (IntAct/BioGRID) [PMID 31527615]; ESR2 (BioGRID) [PMID 29509190]; ETV3 (IntAct/BioGRID) [PMID 35140242]; ETV7 (IntAct/BioGRID) [PMID 35140242]; EZH2 (BioGRID) [PMID 27634302].
CHD7 interacts with FAM124B (IntAct) [PMID 23285124]; FEV (IntAct/BioGRID) [PMID 35140242]; FKBP5 (BioGRID) [PMID 35271311]; FOXL1 (IntAct/BioGRID) [PMID 35140242]; GATA2 (IntAct/BioGRID) [PMID 35140242]; GATA3 (IntAct/BioGRID) [PMID 35140242]; GATA4 (BioGRID) [PMID 35182466]; GATAD2A (BioGRID) [PMID 21532573]; GRHL1 (IntAct) [PMID 35013237]; H2BC10 (BioGRID) [PMID 34079125]; H2BC21 (BioGRID) [PMID 35271311]; H2BC3 (BioGRID) [PMID 27248496]; H2BC4 (BioGRID) [PMID 34079125]; H2BC6 (BioGRID) [PMID 34079125]; H2BC7 (BioGRID) [PMID 34079125]; H2BC8 (BioGRID) [PMID 34079125]; H3-3A (BioGRID) [PMID 36089195]; H3-3B (BioGRID) [PMID 36089195]; H3C1 (BioGRID) [PMID 34079125, 36089195]; H3C10 (BioGRID) [PMID 34079125, 36089195]; H3C11 (BioGRID) [PMID 34079125, 36089195]; H3C12 (BioGRID) [PMID 34079125, 36089195]; H3C2 (BioGRID) [PMID 34079125, 36089195]; H3C3 (BioGRID) [PMID 34079125, 36089195]; H3C4 (BioGRID) [PMID 34079125, 36089195].
CHD7 interacts with H3C6 (BioGRID) [PMID 34079125, 36089195]; H3C7 (BioGRID) [PMID 34079125, 36089195]; H3C8 (BioGRID) [PMID 34079125, 36089195]; H4C1 (BioGRID) [PMID 27248496, 30804502]; H4C11 (BioGRID) [PMID 27248496, 30804502]; H4C12 (BioGRID) [PMID 27248496, 30804502]; H4C13 (BioGRID) [PMID 27248496, 30804502]; H4C14 (BioGRID) [PMID 27248496, 30804502]; H4C15 (BioGRID) [PMID 27248496, 30804502]; H4C16 (BioGRID) [PMID 27248496, 30804502]; H4C2 (BioGRID) [PMID 27248496, 30804502]; H4C3 (BioGRID) [PMID 27248496, 30804502]; H4C4 (BioGRID) [PMID 27248496, 30804502]; H4C5 (BioGRID) [PMID 27248496, 30804502]; H4C6 (BioGRID) [PMID 27248496, 30804502]; H4C8 (BioGRID) [PMID 27248496, 30804502]; H4C9 (BioGRID) [PMID 27248496, 30804502]; HDLBP (BioGRID) [PMID 36244648]; HNF1B (IntAct/BioGRID) [PMID 35140242]; HNF4A (IntAct/BioGRID) [PMID 35140242]; IRF4 (IntAct/BioGRID) [PMID 35140242]; KDM1A (BioGRID) [PMID 34709266]; KIF14 (BioGRID) [PMID 31586073]; KLF12 (IntAct/BioGRID) [PMID 35140242]; KLF16 (IntAct/BioGRID) [PMID 35140242].
CHD7 interacts with KLF8 (IntAct/BioGRID) [PMID 35140242]; LARP7 (BioGRID) [PMID 29845934]; LHX1 (IntAct/BioGRID) [PMID 35140242]; LHX2 (IntAct/BioGRID) [PMID 35140242]; LHX3 (IntAct/BioGRID) [PMID 35140242]; LHX4 (IntAct/BioGRID) [PMID 35140242]; LIN28A (IntAct) [PMID 34816099]; MKI67 (IntAct/BioGRID) [PMID 26949251]; MKRN2 (BioGRID) [PMID 32460013]; MTA1 (BioGRID) [PMID 21532573]; MTA2 (BioGRID) [PMID 21532573]; MYB (IntAct/BioGRID) [PMID 35140242]; MYC (IntAct/BioGRID) [PMID 29467282, 35140242]; MYCN (BioGRID) [PMID 35013218]; NES (IntAct/BioGRID) [PMID 26496610]; NFKBIL1 (BioGRID) [PMID 33961781]; NKX2-1 (BioGRID) [PMID 28192407]; NR2C2 (BioGRID) [PMID 30463901]; NR3C1 (BioGRID) [PMID 31182584]; NUP50 (BioGRID) [PMID 34079125]; OLIG1 (BioGRID) [PMID 21532573]; PARP1 (IntAct/DIP/BioGRID) [PMID 20130577, 34079125, 35271311]; PAX2 (IntAct/BioGRID) [PMID 35140242]; PAX6 (IntAct/BioGRID) [PMID 35140242]; PAX7 (IntAct/BioGRID) [PMID 35140242].
CHD7 interacts with PAX8 (IntAct/BioGRID) [PMID 35140242]; PAX9 (IntAct/BioGRID) [PMID 35140242]; PBRM1 (IntAct/DIP/BioGRID) [PMID 20130577]; PHF21A (BioGRID) [PMID 34709266]; POLR1E (BioGRID) [PMID 34079125]; POLR1G (BioGRID) [PMID 34079125]; POU5F1 (BioGRID) [PMID 26687479]; PTGES3 (BioGRID) [PMID 35271311]; RAF1 (IntAct/BioGRID) [PMID 36244648, 37045861]; RBBP4 (BioGRID) [PMID 33961781]; RBBP5 (BioGRID) [PMID 24705355]; RBPJ (BioGRID) [PMID 36129980]; RCOR1 (BioGRID) [PMID 34709266]; RHBDD1 (BioGRID) [PMID 31177093]; RPL7A (IntAct/BioGRID) [PMID 30021884]; SALL3 (BioGRID) [PMID 21532573]; SIRT7 (BioGRID) [PMID 22586326]; SMARCA4 (IntAct/DIP/BioGRID) [PMID 20130577, 21532573]; SMARCB1 (IntAct/DIP) [PMID 20130577]; SMARCC1 (IntAct/DIP/BioGRID) [PMID 20130577]; SMARCC2 (IntAct/DIP/BioGRID) [PMID 20130577, 21532573]; SMARCD1 (IntAct/DIP) [PMID 20130577]; SMARCD2 (IntAct/DIP) [PMID 20130577]; SMARCD3 (IntAct/DIP) [PMID 20130577]; SMARCE1 (IntAct/DIP/BioGRID) [PMID 20130577, 21532573].
CHD7 interacts with SNW1 (IntAct/BioGRID) [PMID 20467437]; SOX10 (BioGRID) [PMID 26928066]; SOX17 (IntAct/BioGRID) [PMID 35140242]; SOX2 (IntAct/BioGRID) [PMID 21532573, 23667531, 28794006, 35140242]; SOX5 (IntAct/BioGRID) [PMID 35140242]; SOX6 (IntAct/BioGRID) [PMID 35140242]; SOX7 (IntAct) [PMID 35016035]; SOX9 (IntAct/BioGRID) [PMID 35140242]; SP7 (IntAct/BioGRID) [PMID 35140242]; SUPT5H (BioGRID) [PMID 29395067]; SUZ12 (BioGRID) [PMID 27634302]; TBR1 (IntAct/BioGRID) [PMID 35140242]; TBXT (IntAct/BioGRID) [PMID 35140242]; TEAD1 (IntAct/BioGRID) [PMID 35140242]; TERF2 (BioGRID) [PMID 20811636]; TERF2IP (BioGRID) [PMID 34079125]; TIPARP (BioGRID) [PMID 35439318]; TLK2 (IntAct) [PMID 33323470]; TLX1 (IntAct/BioGRID) [PMID 35140242]; TLX2 (IntAct/BioGRID) [PMID 35140242]; TLX3 (IntAct/BioGRID) [PMID 35140242]; TRIM25 (BioGRID) [PMID 29117863]; TSG101 (IntAct/BioGRID) [PMID 35044719]; VARS1 (BioGRID) [PMID 21532573]; VIRMA (BioGRID) [PMID 29507755].
CHD7 interacts with VRK3 (BioGRID) [PMID 28927264]; VSX1 (IntAct/BioGRID) [PMID 35140242]; WDR5 (BioGRID) [PMID 24705355]; WDR76 (BioGRID) [PMID 27248496]; XRCC6 (BioGRID) [PMID 30585729]; YY1 (IntAct/BioGRID) [PMID 35140242]; ZBTB20 (BioGRID) [PMID 21532573]; ZMYM2 (BioGRID) [PMID 32891193]; ZNF330 (BioGRID) [PMID 34079125]; ZRANB1 (BioGRID) [PMID 35944360].